# cortical cytoskeleton (GO:0030863)

Organism: Danio rerio
Source: FishEnrichr library GO Cellular Component 2018
Set type: genes annotated to a Gene Ontology cellular component

Genes (17):
antxr2a cap1 cap2 dcdc2b gys2 llgl1 llgl2 mlpha mlphb myripb shroom1 shroom2a shroom2b shroom3 shroom4 si:ch211-106h4 wdr1
